Organism: Homo sapiens
Source: Enrichr library Rare Diseases GeneRIF Gene Lists
Set type: genes associated with a disease
Resource: https://www.ncbi.nlm.nih.gov/gene/about-generif

Genes (23):
ACE, BTNL2, CCR5, CD28, CTLA4, CTSK, GCLC, GCLM, HLA-DPA1, HLA-DPB1, HLA-DQA1, HLA-DQB1, HLA-DRB1, IL1A, IL1B, IL1RN, IL2, IL9, IL9R, PDCD1, TGFB1, TNF, TNFRSF9

Set: Berylliosis
